microRNA: rno-miR-202-5p
Species: Rattus norvegicus
Database: miRDB v6.0
Method: targets predicted by MirTarget, scored from 50 to 100; a score above 80 is most likely real

Predicted targets, score 80 to 90 (24):
Aass, Add2, Bicd2, Elf1, Elk4, Fundc1, Glg1, Gopc, Hmgb2, Lemd3, Lgals8, Naa20, Olfm3, Olfml1, Pcif1, Pmp22, Ppm1d, Prickle1, Rnf11, Ttc13, Tyw5, Zfp532, Zfp84, Zfp865

Predicted targets, score 90 to 100 (14):
- Fam76a (family with sequence similarity 76, member A)
- Smgc (submandibular gland protein C)
- Rbm18 (RNA binding motif protein 18)
- Scly (selenocysteine lyase)
- Tnfrsf14 (TNF receptor superfamily member 14)
- Plekha1 (pleckstrin homology domain containing A1)
- Sinhcaf (SIN3-HDAC complex associated factor)
- Gid8 (GID complex subunit 8 homolog)
- Pdha1 (pyruvate dehydrogenase E1 subunit alpha 1)
- Cdk20 (cyclin-dependent kinase 20)
- Naa15 (N(alpha)-acetyltransferase 15, NatA auxiliary subunit)
- Gdap1 (ganglioside-induced differentiation-associated-protein 1)
- Pcgf2 (polycomb group ring finger 2)
- Hsf2 (heat shock transcription factor 2)
